Organism: Homo sapiens
Source: miEAA, MNDR precursor

microRNAs (12):
- hsa-mir-1184-1
- hsa-mir-124-2
- hsa-mir-124-3
- hsa-mir-151a
- hsa-mir-1972-1
- hsa-mir-203a
- hsa-mir-371a
- hsa-mir-451a
- hsa-mir-486-1
- hsa-mir-509-1
- hsa-mir-663a
- hsa-mir-664a

microRNA set: Sarcoma Ewing
